Gene set: vascular endothelial growth factor receptor binding
Species: Homo sapiens
Database: Harmonizome dataset GO Molecular Function Annotations
Description: Interacting selectively and non-covalently with any vascular endothelial growth factor receptor. (Gene Ontology, GO_0005172)
Link: http://amigo.geneontology.org/amigo/term/GO:0005172
Set type: molecular function
Association: gene-molecular function associations from curated gene annotations
Measurement: association by literature curation

Genes (8):
- DAB2IP (DAB2 interacting protein)
- GREM1 (gremlin 1, DAN family BMP antagonist)
- ITGA5 (integrin subunit alpha 5)
- ITGB3 (integrin subunit beta 3)
- PDCL3 (phosducin like 3)
- VEGFA (vascular endothelial growth factor A)
- VEGFC (vascular endothelial growth factor C)
- VEGFD (vascular endothelial growth factor D)
